# TG(18:1(11Z)/22:5(7Z,10Z,13Z,16Z,19Z)/18:2(9Z,12Z))

Organism: Homo sapiens
Source: Harmonizome dataset HMDB Metabolites of Enzymes
Set type: metabolite
Association: protein-metabolite associations by manual literature curation
Measurement: association by literature curation

Genes (34):
LIPA, LIPC, APOA1, PNPLA4, LIPE, APOB, MOGAT1, APOC3, LPL, PNLIPRP2, APOE, DGAT1, CEL, LIPG, MOGAT2, MOGAT3, SLC27A1, P4HB, CD36, LIPF, CES1, MTTP, MGLL, CPT1B, CPT2,
APOA4, CPT1A, PNLIPRP1, PNPLA3, APOA5, CETP, PNLIP, PLB1, DGAT2

Link: http://www.hmdb.ca/metabolites/HMDB49645
